dichlorphenamide
Homo sapiens, DrugCentral

Targets (12):
- CA1 (carbonic anhydrase 1): inhibitor; mechanism of action; pIC50 8.301; enzyme
- CA12 (carbonic anhydrase 12): inhibitor; mechanism of action; pKi 7.301; enzyme
- CA13 (carbonic anhydrase 13): pKi 7.64; enzyme
- CA14 (carbonic anhydrase 14): pKi 6.46; enzyme
- CA2 (carbonic anhydrase 2): inhibitor; mechanism of action; pKi 7.42; enzyme
- CA4 (carbonic anhydrase 4): inhibitor; mechanism of action; pKi 7.02; enzyme
- CA5A (carbonic anhydrase 5A): pKi 6.201; enzyme
- CA5B (carbonic anhydrase 5B): inhibitor; pKi 7.678; enzyme
- CA6 (carbonic anhydrase 6): pKi 7.1; enzyme
- CA7 (carbonic anhydrase 7): inhibitor; pKi 7.577; enzyme
- CA9 (carbonic anhydrase 9): inhibitor; pKi 7.301; enzyme
- CYP2C9 (cytochrome P450 family 2 subfamily C member 9): pEC50 5.602; enzyme
